Organism: Homo sapiens
Source: Rat Genome Database disease ontology annotations
Evidence codes: IAGP association of genotype and phenotype; IEP expression pattern

Genes annotated directly (2):
- CD163 (CD163 molecule): exacerbates, IEP PMID:23149357
- NUP214 (nucleoporin 214): IAGP from ClinVar; IAGP from OMIM; IAGP from ClinVar PMID:25741868; 1 more

Disease: ENCEPHALOPATHY, ACUTE, INFECTION-INDUCED, 9
An autosomal recessive disorder characterized by episodic acute neurodegeneration and developmental regression associated with infections and febrile illness.
Identifier: DOID:9002011
Parent terms: is a brain disease
